# Multiple Organ Failure

Organism: Homo sapiens
Source: DisGeNET, curated associations
Class: Pathologic Function

Associated genes (8):
- MMP9 (matrix metallopeptidase 9): score 0.50; CTD; 1 papers
- TNF (tumor necrosis factor): score 0.31; CTD; 2 papers
- ALOX5 (arachidonate 5-lipoxygenase): score 0.30; CTD; 1 papers
- HMGB1 (high mobility group box 1): score 0.30; CTD; 1 papers
- IL10 (interleukin 10): score 0.30; CTD; 1 papers
- LBP (lipopolysaccharide binding protein): score 0.30; CTD; 1 papers
- SST (somatostatin): score 0.30; CTD; 1 papers
- XDH (xanthine dehydrogenase): score 0.30; CTD; 1 papers

UMLS: C0026766
